Organism: Rattus norvegicus
Source: Rat Genome Database disease ontology annotations
Evidence codes: ISO sequence orthology

Genes annotated directly (1):
- Hoxd13 (homeo box D13): ISO from OMIM; ISO from ClinVar PMID:22233338; ISO from CTD PMID:24239177

Disease: brachydactyly-syndactyly syndrome
A syndrome that is characterized by brachydactyly and syndactyly, has material basis in heterozygous mutation in the HOXD13 gene on chromosome 2q31.
Identifier: DOID:0050689
Synonyms: BDSD
Parent terms: is a brachydactyly; is a autosomal dominant disease; is a syndactyly; is a syndrome
